Organism: Homo sapiens
Source: Harmonizome dataset GeneRIF Biological Term Annotations
Set type: biological term
Association: gene-biological term associations from literature-supported statements describing functions of genes
Measurement: association by literature curation

Genes (116):
GNRH2 ERCC2 DRD2 PGR ITGB1 S100A11 WNT16 IKBKB ACE HSD17B1 BCL2 FH SLC3A2 MIR490 MMP1 MMP2 ESR1 TGFB3 AR CYP19A1 MIR200C WNT5B P4HTM PLAU PECAM1
GNRHR2 CDKN1B NOS3 IGF1 CDKN1A LAMB1 CXCL8 TSC2 CD34 IL6 VEGFA KLF11 GSTM1 MT-CYB MIR21 COMT MEST EGF TP53 CDH13 CEBPB EGR2 EGFR LAT2 RHOA
PTTG1 CDH1 CDKN2A PARP1 L1CAM PTEN HSD17B2 MAPK3 COG5 TNFSF10 SMARCB1 TNF PCNA RLN2 HDAC6 DAPK1 PDCD4 ESR2 MIR29B1 MUC1 SELENBP1 SLC7A5 FGF2 FSCN1 HMGA2
FGF1 SFN MIRLET7A1 IL1B XRCC1 COL1A1 MIR4792 LGALS1 MKI67 COL5A1 TNFRSF1A XPA MIR217 WNT11 MIR221 IFI27 IGF2 RTN4 OGG1 FOXO1 MIR363 CYP17A1 MPO PDCD6 CCND1
MIR137 TERT EGR1 PPARG VCAN TGFB1 VWF IGF1R YWHAG XRCC4 CYP1A1 DRD1 MED12 PTHLH CYP1B1 MTOR

Set: leiomyoma
A benign tumor derived from smooth muscle tissue, also known as a fibroid tumor. They rarely occur outside of the UTERUS and the GASTROINTESTINAL TRACT but can occur in the SKIN and SUBCUTANEOUS TISSUE, probably arising from the smooth muscle of small blood vessels in these tissues.. A benign smooth muscle neoplasm arising from the body of the uterus. It is characterized by the presence of spindle cells with cigar-shaped nuclei, interlacing fascicles, and a whorled pattern.|An uncommon benign neoplasm arising from the bone. It is characterized by the presence of spindle-shaped or stellate chondrocytes, a lobulated growth pattern, myxoid stroma formation, and sometimes multinucleated giant cells. It has been associated with chromosomal rearrangement of 6q13 and 6q25 bands. The most common clinical symptom is mild, localized pain. (Experimental Factor Ontology, EFO_0000731)
